Organism: Gallus gallus
Source: Gene Ontology annotations
Aspect: biological process
Evidence codes: IBA biological aspect of ancestor; IEA electronic annotation

Genes annotated directly (1):
- VWCE (von Willebrand factor C and EGF domains): involved in, IBA; IEA

Genes annotated directly: involved in, IEA (18):
- ADAR (adenosine deaminase, RNA specific)
- ARF1 (ADP ribosylation factor 1)
- ATF2 (activating transcription factor 2)
- DFNA5 (DFNA5, deafness associated tumor suppressor)
- FMR1 (Fragile X messenger ribonucleoprotein 1)
- HIF1A (hypoxia inducible factor 1 alpha subunit)
- IFIH1 (interferon induced with helicase C domain 1)
- IKBKE (inhibitor of nuclear factor kappa B kinase subunit epsilon)
- IL12A (interleukin 12A)
- IRF5 (interferon regulatory factor 5)
- LGALS8 (galectin 8)
- MAPK11 (mitogen-activated protein kinase 11)
- MAPK14 (mitogen-activated protein kinase 14)
- NFKB1 (nuclear factor kappa B subunit 1)
- RIOK3 (RIO kinase 3)
- TLR3 (toll like receptor 3)
- TOMM70 (translocase of outer mitochondrial membrane 70)
- ZC3H12A (zinc finger CCCH-type containing 12A)

GO term: cellular response to virus
Any process that results in a change in state or activity of a cell (in terms of movement, secretion, enzyme production, gene expression, etc.) as a result of a stimulus from a virus.
Identifier: GO:0098586
Parent terms: is a response to virus
